Organism: Mus musculus
Source: miEAA, miRPathDB GO Biological process mature

microRNAs (1):
mmu-miR-27a-5p

microRNA set: dendrite extension
